SCAF8
Homo sapiens, miEAA, NPInter mature

microRNAs (4):
- hsa-miR-143-3p
- hsa-miR-4770
- hsa-miR-6088
- hsa-miR-877-3p
